Set: regulation of nematode larval development (GO:0061062)
Species: Caenorhabditis elegans
Database: WormEnrichr library GO Biological Process AutoRIF
Set type: genes linked to the term through PubMed papers that mention both

Genes (104):
acn-1, age-1, ain-1, akt-1, alg-1, apl-1, atf-6, cdk-1, ceh-13, ceh-20, che-3, cki-1, col-19, daf-1, daf-12, daf-14, daf-16, daf-2, daf-28, daf-3, daf-36, daf-4, daf-5, daf-7, daf-8,
daf-9, dbl-1, dig-1, egl-15, egl-17, egl-20, egl-30, egl-43, elt-1, elt-6, F15E6.3, F46C5.9, fbf-2, fem-3, gly-12, gly-13, gly-14, goa-1, gpa-12, gsa-1, hbl-1, hpl-1, hpl-2, hsd-1, hsf-1,
hsp-70, ins-1, ins-18, ins-35, ins-4, ins-6, ins-7, lag-2, let-23, let-60, lin-12, lin-14, lin-15B, lin-28, lin-29, lin-3, lin-35, lin-39, lin-41, lin-42, lin-46, lit-1, mes-2, mes-4, mes-6,
mrpl-36, myo-2, myo-3, ncr-1, nhr-2, nhr-23, nhr-25, nhr-31, nhr-40, nhr-67, ocr-2, oig-1, pek-1, pgl-1, pha-4, pkc-1, sem-5, sfa-1, skn-1, slr-2, unc-101, unc-40, unc-52, unc-55, unc-6,
unc-86, wts-1, xbp-1, zmp-1
